Neuronal Ceroid-Lipofuscinoses
Homo sapiens, Comparative Toxicogenomics Database

Identifier: MESH:D009472

Marker or mechanism genes (5):
- ATP13A2 (ATPase cation transporting 13A2): PMID 22022275, 22847264
- CLN3 (CLN3 lysosomal/endosomal transmembrane protein, battenin): OMIM 204200
- CLN6 (CLN6 transmembrane ER protein): PMID 23789114
- CLN8 (CLN8 transmembrane ER and ERGIC protein): PMID 22302580
- TPP1 (tripeptidyl peptidase 1): PMID 10320038, 11589009
